TANGO2-related metabolic encephalopathy and arrythmias
Drosophila melanogaster, Alliance of Genome Resources disease annotations

A syndrome that is characterized by episodic metabolic degeneration affecting skeletal muscle, cardiac muscle, and the nervous system and that has material basis in homozygous or compound heterozygous mutation in the TANGO2 gene on chromosome 22q11.

Identifier: DOID:0081386
Synonyms: MECRCN; METABOLIC CRISES, RECURRENT, WITH RHABDOMYOLYSIS, CARDIAC ARRHYTHMIAS, AND NEURODEGENERATION; METABOLIC CRISES WITH RHABDOMYOLYSIS, CARDIAC ARRHYTHMIAS, AND NEURODEGENERATION; recurrent metabolic encephalomyopathic crises associated with rhabdomyolysis, cardiac arrhythmias, and neurodegeneration; RECURRENT METABOLIC ENCEPHALOMYOPATHIC CRISES-RHABDOMYOLYSIS-CARDIAC ARRHYTHMIA-INTELLECTUAL DISABILITY SYNDROME; Recurrent Metabolic Encephalomyopathic Crises with Rhabdomyolysis, Cardiac Arrhythmias, and Neurodegeneration
Parent terms: is a autosomal recessive disease; is a syndrome; is a neuroaxonal dystrophy; is a Cardiac Arrhythmias; is a Rhabdomyolysis; is a Metabolic Brain Diseases
Evidence codes: IEA electronic annotation

Associated genes (1):
- Tango2 (Transport and Golgi organization 2): implicated, CEC (P{EP}Tango2<G517>) PMID:36502486 | implicated via orthology, IEA based on TANGO2 (Hsa)
